Organism: Homo sapiens
Source: Enrichr library CCLE Proteomics 2020
Set type: proteins with high abundance in a cell line or tissue by mass spectrometry
Resource: https://portals.broadinstitute.org/ccle

Genes (706):
DDA1 TEX15 XPR1 LSM2 KDM7A POLR3C EIF1AY PELP1 HVCN1 ASAH1 AGK NUP62 GRPEL2 COX6A1 CDK5RAP2 ZNF275 HNRNPH2 TNFAIP1 MYO3A NUP37 C3orf38 NDUFS6 SGTB ZNF280D ZRANB3
NOTCH3 NPM3 UQCC2 FNBP4 STK3 CD99 ATP5F1D HSPE1 POLR2L TTF1 LDAH COX19 TSPAN7 ISCA1 SPECC1L NCSTN CHCHD4 PAPSS2 RRP7A SLC25A18 HSPA9 LAMTOR3 NELFCD NUCLEOLIN SPP1
SSR1 OAS1 MAST3 GLA RP2 ITGAV SLC39A8 HMGN5 NFRKB EMC10 CLTB RAB20 ASXL3 MRPL53 CAAP1 BORCS8 LIPT2 HSPD1 POLR2E NPLOC4 SRSF8 GRAMD1B KIDINS220 BRD7 PPIE
HSPA13 LRP1B NCAM2 EXOSC1 SMARCA2 PPP1R12B SCPEP1 GLRX EDRF1 ZNF12 GALC MCEE CINP PANK2 ANTXR1 FBXW11 BASP1 PACC1 LMNA NDUFAF3 TNFRSF10A PDE3A NDUFS1 CD55 SCO2
HYOU1 MMGT1 BGN CPS1 STOML2 FN1 XPA MAF1 BNIP1 TOR3A ATP5F1B ABCC2 ZCCHC9 GNS OSBPL5 HIBADH ELAVL1 MED31 PCDH19 STX2 CADM2 BRD8 LAS1L FBXO28 SUDS3
VPS39 HSD17B10 PYGO1 SNRPF UPK3BL1 WDR74 TIMM13 IGF2R ZBTB35 CD320 CDH13 TIMM10B NCS1 NSUN5 KIF26A POLR2D MED10 LSAMP TIMM8B MPND GTF3C6 PPTC7 CASP7 ABCD4 LIMCH1
DLG2 FLRT2 TRPM2 MAD1L1 UBR5 GFM2 RNF20 SCAND1 CPNE5 NR4A3 POLR1H MGAT4B HSPG2 PDHA1 TIMM8A NFYB ZBTB4 RCN2 EXOSC4 EXOSC10 ASPH CRCP ACAA2 SKIL COL5A2
ZNF407 SLC22A5 AKAP17A PSG3 RHOB SRXN1 RNPS1 ARSA GTPBP3 BAZ2B RAB9B POLR2C SDC2 PAF1 P3H2 SEZ6L2 PRPF18 TRUB1 SRRT ASB9 MTHFD2 ABCA7 MAFG BAZ1B RND3
SLITRK4 PTBP1 OLFML2A MCAM CYP1B1 ZCCHC8 NDUFV2 UQCRFS1 MBP ATXN7 LIX1L DCLK2 WDR55 DCAF12L1 HAX1 CD274 NENF CSRP3 HPCAL1 ACD SHC4 PIK3R3 ENG RBM18 EPHA4
TBL1X DUSP22 P4HA1 EPDR1 LAMA1 BRF1 METAP1D PTPRM CHD9 ORC3 AMOTL1 UHRF2 FKBP11 TACO1 STAMBPL1 GALNT16 PTBP3 THOC7 CHD3 LSM10 HSPA12A NSMCE4A CEP57 POLR3H BTD
COQ10A MRPL50 MCM3AP BORCS7 URGCP PPT1 TET2 DDX12P COL4A6 POLR3D SLC6A6 B4GALNT1 ASPNAT ENTR1 RLIM FUS STK11IP MRPL12 CTSE UNC5B CTSL ABCG2 TRIM56 RNF150 LAMA5
PRDX3 TXNDC15 RASSF3 NVL ARHGAP39 SLC16A7 RFK CTSZ RCN1 MPHOSPH8 TADA3 PAG1 PRICKLE3 ARB2A COQ9 RNF185 NOL9 CEP120 USP33 SLC44A1 BCL2L2 GTF2H5 TXNRD2 CAMK2D ACAT1
POLR3K PPA2 TXN2 DHRSX HSCB DHDDS ZBTB5 BRMS1L GLRX2 NDUFA8 ARL2BP VTI1B CMC4 CTBS BSG MSANTD4 MATR3 HNRNPL LSM11 MGST1 SF3B4 LAT OSTM1 GIMAP1 SRSF1
SLC39A6 TRMT112 LRWD1 TGOLN2 RNF41 NAAA ITFG1 CNTN1 ETFDH MUC6 CCDC15 HPCA ZBED1 NUCB2 HOXC11 UPK3B LAMP2 FDX2 ATF7 ARPC5 TRIM41 ZNF888 SERPINE2 PIBF1 ANXA10
AKAP4 PRKAA2 ETFA RNF167 BRPF1 CTNNAL1 KGD4 FST ASH1L CNPY2 SAP30 CEP152 PAEP WRAP53 IL36G MED28 HTRA2 SRSF7 MRPL40 MYOM2 ANAPC10 DLGAP1 KLHL20 SLC38A7 NFU1
CREG1 SIRT3 AMDHD1 SCML2 TCERG1 VPS26B EXD2 PBRM1 JRKL FDX1 VSIR PRSS23 SNU13 MRPL46 STX8 ZNF516 NID2 ZBTB14 SSBP1 HSPA5 MCM10 KXD1 ZBTB1 RAB39B E2F5
HNRNPF ZBTB40 TRPC6 FANCE GNL3L DDRGK1 DHX34 TNFRSF1A SLC39A10 DCP2 ZNF397 FXN POLR3E BDP1 EZH1 SP140 BLZF1 SLITRK5 PRDX4 KIRREL1 PDK1 MED20 NIN SLC16A6 ENDOG
GOSR2 SLC16A4 TENT5A IFRD1 CLU GNB2 ARHGAP4 ZDHHC6 MANF ERP29 NUDT11 UQCRB LAMC1 GLRX5 SDF2L1 NUCB1 TGFBR1 ARL8A PWP1 ITGB5 UGT2B17 SIAE FAM133A CRLF1 EDEM2
ZFP90 CPLANE1 TAF15 LMNB1 VDAC1 MFGE8 TUSC3 TFPI2 RAD21 KIFC3 LMBRD1 MRPS23 PDIA6 KMT5C CXCL6 POLR2H FHIP2A JMY CCPG1 PDCD1LG2 LLPH TIMM17B ITSN2 FTSJ3 BRDT
DPY30 GFER ATP5ME ADIPOR1 CPNE8 CTSC CAVIN2 FZD8 ARHGEF38 ERLEC1 ADGRG2 NDUFS8 PHF20 MYO18B OXLD1 CYP4F22 SMOC1 SPCS1 LSM4 CCDC175 NXT2 FAM3B PDE3B CDH7 FXR2
EPHA5 TAF1C ACTR5 KIF14 PSAP SMAD2 VWA5A NRCAM SLC5A6 ARGLU1 TNKS COL8A1 ZFX HABP2 ZKSCAN1 DNAJB14 TBC1D12 CTNND2 GNL2 ITPRIP C1QBP CCDC154 PCGF3 CYP4F11 ESM1
SLC12A5 CLYBL CHD1 RBM45 ZNF800 ITPR1 RTN1 CD99L2 TNFAIP3 MED22 METTL16 DNLZ BOLA3 EXOSC8 COX5B CRIM1 FKBPL SULT2A1 TIMM22 MDH2 TIMM9 RPS27A NCR3LG1 MIX23 HIF1A
RBMXL3 ANGEL2 SRGN PALS2 CGREF1 HERPUD1 DHX29 AKR1B10 POLK SRSF6 NDUFS4 MKS1 COCH TIAL1 LIN7A GTF2A2 PPIF MRPS28 PLAUR LARP7 GCC2 SNRPB2 NCAM1 SYT13 RMDN3
PRDM15 CHL1 PTPRG RYR1 KSR2 PSMB7 ADGRE5 UBTD2 FRG1 RBM12 HNRNPH1 LAMB1 BAG2 ZIC5 COA6 CLTA DGKD CPSF6 ATP5MK LRP8 OAF TPR ATP5PD RAC3 MCTP1
GDA PMAIP1 GRPEL1 ABCB10 C7 PSD3 NUDT10 TAF1D LGALS8 DPP10 MRPL49 CDH11 ATRIP NR0B1 INO80D TIMCC GATC EYA4 TXNDC5 CCN2 RUFY2 UCHL1 GEMIN2 GOLM2 ST3GAL2
PLPP3 ZBTB32 EREG SNRPD3 GEMIN8 SATB2 MED30 SET PDHB ATP5PF SOSTDC1 CEP250 NDUFA7 ATP1A2 ALKBH5 NDUFAF5 GDAP2 PDE4D PLK4 MRPS18C RASSF8 SREK1 NUP133 ECE1 TIMP1
UQCRC1 CCAR1 CTSV FGD5 ZSCAN20 PMPCB ABCG1 ADH7 FIS1 ZNF839 DPP7 ZNF672 NEFL ZRSR2 ATAD1 CLPP IMMT RBMS2 FAM204A CHCHD3 DPP8 SORBS2 EPB41L3 CD2BP2 GTPBP6
TNFRSF19 NTM COQ10B ZNF264 FAM3D SFRP4 RAB3B AKR1B15 BLOC1S1 SGF29 TAF13 RBSN ZNF574 NCALD CENPV ERO1B USP20 TADA1 UQCRH IDH3A OSTC BNIP3 TUFM TANC1 ALAS1
PELI3 NDUFA2 PDIA3 NTN4 TIMM10 AGA

Gene list: NCIH460 LUNG TenPx22
